# positive regulation of apoptotic signaling pathway (GO:2001235)

Organism: Caenorhabditis elegans
Source: WormEnrichr library GO Biological Process GeneRIF Predicted zscore
Set type: genes predicted for the term from their co-expression with genes already linked to it

Genes (200):
scc-1, chs-1, zyg-9, pup-2, gfat-2, hcp-1, gtbp-1, ztf-20, plk-1, tim-1, Y48G1C.8, Y56A3A.16, pig-1, dgtr-1, sgo-1, wago-1, sqv-5, sel-5, Y65A5A.2, ced-2, ima-2, gln-5, K09E3.7, mre-11, orc-4,
puf-10, puf-5, pod-1, K11H3.4, set-14, memi-2, W06B4.1, F54D11.3, tric-1B.2, memi-1, plk-3, lin-36, rskn-1, W05F2.3, mcm-2, C50B6.3, kin-4, chk-1, lat-1, C32D5.10, oops-1, F26F2.7, gtf-2H3, cey-3, cgh-1,
lin-54, fsn-1, hpr-17, R04D3.3, acs-13, npp-14, hxk-1, clk-2, F13B12.6, chin-1, H04D03.2, F40F8.11, oma-2, Y73B3A.1, F43D2.2, mex-5, nefr-1, F31F6.3, puf-6, daz-1, lotr-1, ing-3, ima-1, picc-1, rcor-1,
icp-1, T07C4.3, unc-59, acly-2, B0432.8, ani-1, wdr-5.3, Y41D4B.4, cpb-3, puf-11, F56C9.6, tbc-20, asfl-1, C50F2.2, egg-6, maph-1.2, exo-3, T19B4.5, cbd-1, Y57A10A.31, gldi-5, W04A8.6, hrde-1, ptc-1, F33E11.3,
spn-4, C50E3.5, npp-7, egg-4, sumv-1, zif-1, haps-1, num-1, deps-1, ent-5, C01F1.6, orc-1, egg-2, mex-1, inpp-4B, cye-1, zwl-1, cpar-1, egg-3, gld-1, rme-2, dog-1, mei-2, gla-3, gfat-1,
cpg-1, meg-1, gsox-1, C27C12.3, perm-1, F54E12.2, abi-1, gld-4, cey-2, nemp-1, apx-1, samp-1, sep-1, wee-1.3, M01F1.8, C06A1.4, F31F6.2, sup-17, mina-1, gras-1, cdc-48.1, parp-1, F55A11.7, zyg-11, par-3,
R10E4.11, elli-1, nos-1, tdpt-1, D1044.6, pqn-59, rga-3, cdk-2, chl-1, F31F6.1, hat-1, ifet-1, mrp-4, zipt-7.1, hpo-40, dna-2, K12D12.5, glp-1, F19B10.5, car-1, gyg-2, inx-22, T01C3.3, spd-1, puf-3,
cpg-2, xnd-1, pold-1, rnp-8, egg-5, egg-1, unc-71, T24D1.3, npp-9, bath-40, cyp-31A2, memi-3, marc-3, mip-2, puf-7, cyk-4, gld-3, tdc-1, T22D1.5, kca-1, meg-2, M106.2, scc-3, C27D9.1, Y43E12A.3
